Organism: Homo sapiens
Source: Human Phenotype Ontology gene annotations

Genes with this phenotype in their diseases (23):
- POLG (DNA polymerase gamma, catalytic subunit): mitochondrial DNA depletion syndrome 4a (OMIM:203700, 2/3)
- KIF3B (kinesin family member 3B): retinitis pigmentosa 89 (OMIM:618955, 1/6)
- PDGFRL (platelet derived growth factor receptor like): hepatocellular carcinoma (OMIM:114550)
- TALDO1 (transaldolase 1): transaldolase deficiency (OMIM:606003)
- DGUOK (deoxyguanosine kinase): mitochondrial DNA depletion syndrome 3 (hepatocerebral type) (OMIM:251880)
- SLC30A10 (solute carrier family 30 member 10): Cirrhosis-dystonia-polycythemia-hypermanganesemia syndrome (ORPHA:309854, frequent)
- PIK3CA (phosphatidylinositol-4,5-bisphosphate 3-kinase catalytic subunit alpha): hepatocellular carcinoma (OMIM:114550)
- AXIN1 (axin 1): hepatocellular carcinoma (OMIM:114550)
- CASP8 (caspase 8): hepatocellular carcinoma (OMIM:114550)
- IGF2R (insulin like growth factor 2 receptor): hepatocellular carcinoma (OMIM:114550)
- ATP6AP2 (ATPase H+ transporting accessory protein 2): congenital disorder of glycosylation, type IIr (OMIM:301045)
- ARG1 (arginase 1): arginase deficiency (OMIM:207800, 1/1)
- MET (MET proto-oncogene, receptor tyrosine kinase): hepatocellular carcinoma (OMIM:114550)
- TREX1 (three prime repair exonuclease 1): retinal vasculopathy with cerebral leukoencephalopathy and systemic manifestations (OMIM:192315, occasional)
- ABHD5 (abhydrolase domain containing 5, lysophosphatidic acid acyltransferase): Neutral lipid storage disease with ichthyosis (ORPHA:98907, occasional)
- NGLY1 (N-glycanase 1): Alacrimia-choreoathetosis-liver dysfunction syndrome (ORPHA:404454, occasional)
- PIGA (phosphatidylinositol glycan anchor biosynthesis class A): multiple congenital anomalies-hypotonia-seizures syndrome 2 (OMIM:300868, 1/1)
- MPV17 (mitochondrial inner membrane protein MPV17): mitochondrial DNA depletion syndrome 6 (hepatocerebral type) (OMIM:256810, 1/6)
- APC (APC regulator of Wnt signaling pathway): hepatocellular carcinoma (OMIM:114550)
- KRT18 (keratin 18): cirrhosis, familial (OMIM:215600)
- CTNNB1 (catenin beta 1): hepatocellular carcinoma (OMIM:114550)
- TP53 (tumor protein p53): hepatocellular carcinoma (OMIM:114550)
- ZFYVE19 (zinc finger FYVE-type containing 19): cholestasis, progressive familial intrahepatic, 9 (OMIM:619849, 1/9)

Phenotype: Micronodular cirrhosis
A type of cirrhosis characterized by the presence of small regenerative nodules.
Identifier: HP:0001413
Parent terms: is a Cirrhosis
